immunodeficiency 31C
Rattus norvegicus, Alliance of Genome Resources disease annotations

A primary immunodeficiency disease characterized by onset in infancy or childhood of chronic mucocutaneous candidiasis and increased IFNG activation that has material basis in heterozygous gain of function mutation in the STAT1 gene on chromosome 2q32.2.

Identifier: DOID:0111946
Synonyms: autoimmune enteropathy and endocrinopathy-susceptibility to chronic infections syndrome; autosomal dominant immunodeficiency 31C; CANDF7; familial candidiasis 7; IMD31C
Parent terms: is a autosomal dominant disease; is a chronic mucocutaneous candidiasis; is a primary immunodeficiency disease
Evidence codes: IEA electronic annotation

Associated genes (2):
- Stat1 (signal transducer and activator of transcription 1): implicated via orthology, IEA based on STAT1 (Hsa)
- Stat4 (signal transducer and activator of transcription 4): implicated via orthology, IEA based on STAT1 (Hsa)
